Organism: Homo sapiens
Source: Enrichr library Rare Diseases AutoRIF Gene Lists
Set type: genes associated with a disease
Resource: https://amp.pharm.mssm.edu/geneshot/

Genes (10):
- CD1A (CD1a molecule)
- MKI67 (marker of proliferation Ki-67)
- CD34 (CD34 molecule)
- CD163 (CD163 molecule)
- PDPN (podoplanin)
- C3 (complement C3)
- KDR (kinase insert domain receptor)
- VWF (von Willebrand factor)
- CD68 (CD68 molecule)
- PGM1 (phosphoglucomutase 1)

Gene set: Reactive angioendotheliomatosis
